type I complement component 8 deficiency
Homo sapiens, GenCC gene-disease validity submissions

Identifier: MONDO:0013422

Genes (1):
- C8A (complement C8 alpha chain): limited (autosomal recessive, Ambry Genetics); strong (autosomal recessive, Labcorp Genetics (formerly Invitae)) PMID:9759902 PMID:32769119
